Organism: Rattus norvegicus
Source: Rat Genome Database disease ontology annotations
Evidence codes: IEP expression pattern; ISO sequence orthology

Genes annotated directly (15):
- Cdk4 (cyclin-dependent kinase 4): ISO PMID:18310289
- Cdkn1b (cyclin-dependent kinase inhibitor 1B): ISO PMID:18310289
- Cga (glycoprotein hormones, alpha polypeptide): ISO PMID:16007123
- Esr1 (estrogen receptor 1): ISO PMID:17656605
- Flt1 (Fms related receptor tyrosine kinase 1): ISO PMID:14517422
- Inha (inhibin subunit alpha): IEP PMID:11545298
- Lhb (luteinizing hormone subunit beta): ISO from CTD PMID:25289773
- Lhcgr (luteinizing hormone/choriogonadotropin receptor): ISO from CTD PMID:10580072; ISO PMID:11857565; ISO PMID:15967102
- Pdgfa (platelet derived growth factor subunit A): ISO PMID:11994382
- Pdgfb (platelet derived growth factor subunit B): ISO PMID:11994382
- Pdgfra (platelet derived growth factor receptor alpha): ISO PMID:11920744; ISO PMID:11994382
- Pdgfrb (platelet derived growth factor receptor beta): ISO PMID:11994382
- Prkaca (protein kinase cAMP-activated catalytic subunit alpha): ISO from ClinVar PMID:24571724
- Prl (prolactin): ISO from CTD PMID:4092719
- Prmt5 (protein arginine methyltransferase 5): ISO PMID:17437848

Disease: Leydig cell tumor
A sex cord-gonadal stromal tumor that secretes testosterone characterized by excessive proliferation of Leydig cells located in ovary or testicle.
Identifier: DOID:2696
Synonyms: interstitial cell tumor; interstitial cell tumors; Leydig cell neoplasm
Parent terms: is a sex cord-gonadal stromal tumor
